Organism: Homo sapiens
Source: miEAA, HMDD precursor

microRNAs (4):
- hsa-mir-127
- hsa-mir-154
- hsa-mir-30a
- hsa-mir-663b

microRNA set: Balkan Nephropathy
